Gene list: AVBL(WBbt:0003868)
Species: Caenorhabditis elegans
Database: WormEnrichr library Anatomic Associations WormBase 2018
Set type: genes associated with an anatomical structure

Genes (28):
add-1, pdf-1, unc-46, glr-1, dkf-1, rig-1, kel-8, rig-6, lgc-55, pef-1, unc-8, unc-3, cam-1, cho-1, inx-19, fax-1, unc-6, unc-17, acr-15, ncam-1, lite-1, grk-2, ace-2, rab-6.1, lgc-58,
sra-11, unc-7, unc-42
